# suramin

Organism: Homo sapiens
Source: DSigDB
Evidence: ChEMBL activity

Targets (13):
- CBX1 (chromobox 1): Potency 1995.3 nM
- EHMT2 (euchromatic histone lysine methyltransferase 2): Potency 1412.5 nM; Potency 281.8 nM
- FEN1 (flap structure-specific endonuclease 1): Potency 335.9 nM
- HSD17B10 (hydroxysteroid 17-beta dehydrogenase 10): Potency 7943.3 nM
- KMT2A (lysine methyltransferase 2A): Potency 14125.4 nM
- MPHOSPH8 (M-phase phosphoprotein 8): Potency 1888.8 nM
- PIN1 (peptidylprolyl cis/trans isomerase, NIMA-interacting 1): Potency 425.6 nM
- RECQL (RecQ like helicase): Potency 2511.9 nM; Potency 19952.6 nM
- SIRT1 (sirtuin 1)
- SIRT3 (sirtuin 3)
- SIRT5 (sirtuin 5)
- TDP1 (tyrosyl-DNA phosphodiesterase 1): Potency 11220.2 nM; Potency 4466.8 nM; Potency 2511.9 nM
- USP2 (ubiquitin specific peptidase 2): Potency 3288.5 nM
